Organism: Homo sapiens
Source: Rat Genome Database disease ontology annotations
Evidence codes: EXP inferred from experiment; IAGP association of genotype and phenotype; ISS sequence or structural similarity

Genes annotated directly (7):
- TMEM218 (transmembrane protein 218): ISS from MouseDO
- NPHP1 (nephrocystin 1): EXP from CTD; IAGP from ClinVar PMID:10620543; IAGP from ClinVar PMID:10839884; 6 more
- IQCB1 (IQ motif containing B1): IAGP from ClinVar
- SDCCAG8 (SHH signaling and ciliogenesis regulator SDCCAG8): IAGP from ClinVar
- TTC21B (tetratricopeptide repeat domain 21B): IAGP from ClinVar PMID:25741868
- CEP164 (centrosomal protein 164): IAGP from ClinVar PMID:16199547
- WDR19 (WD repeat domain 19): IAGP from ClinVar PMID:16199547; IAGP from ClinVar PMID:22019273; IAGP PMID:23683095

Further genes annotated to more specific terms (4):
CEP290 DDHD2 IFT54 NPHP4

Disease: Senior-Loken syndrome
A syndrome characterized by progressive wasting of the filtering unit of the kidney (nephronophthisis), with or without medullary cystic renal disease, and progressive eye disease.
Identifier: DOID:0050576
Synonyms: juvenile nephronophthisis with Leber amaurosis; renal dysplasia and retinal aplasia; renal dysplasia retinal aplasia; renal-retinal syndrome; Senior-Løken syndrome
Parent terms: is a autosomal recessive disease; is a Leber congenital amaurosis; is a syndrome; is a cystic kidney disease; is a Hereditary Optic Atrophies
Child terms with annotated genes: Senior-Loken syndrome 1 (2); Senior-Loken syndrome 4 (1); Senior-Loken syndrome 5 (1); Senior-Loken syndrome 6 (2); Senior-Loken syndrome 7 (1); Senior-Loken syndrome 8 (1); Senior-Loken syndrome 9 (1)
